Organism: Mus musculus
Source: Gene Ontology annotations
Aspect: biological process
Evidence codes: IBA biological aspect of ancestor; IDA direct assay; IEA electronic annotation; IMP mutant phenotype; ISO sequence orthology; ISS sequence or structural similarity

Genes annotated directly (12):
- Cd44 (CD44 antigen): involved in, IMP PMID:17045821; ISO
- Cd74 (CD74 antigen (invariant polypeptide of major histocompatibility complex, class II antigen-associated)): involved in, IMP PMID:17045821; IBA; IEA; ISO
- Dyrk1a (dual-specificity tyrosine phosphorylation regulated kinase 1a): involved in, IDA (has input Trp53) PMID:20736167
- Dyrk3 (dual-specificity tyrosine phosphorylation regulated kinase 3): involved in, IMP PMID:20167603
- Marchf7 (membrane associated ring-CH-type finger 7): involved in, ISS; IEA; ISO
- Mif (macrophage migration inhibitory factor (glycosylation-inhibiting factor)): involved in, IDA PMID:17045821; IEA; ISO
- Pcbp4 (poly(rC) binding protein 4): acts upstream of or within, IMP PMID:20817677
- Psmd10 (proteasome (prosome, macropain) 26S subunit, non-ATPase, 10): involved in, ISS; IEA; ISO
- Pttg1ip (pituitary tumor-transforming 1 interacting protein): acts upstream of or within, ISO
- Senp2 (SUMO/sentrin specific peptidase 2): acts upstream of or within, IDA PMID:21183956
- Sirt1 (sirtuin 1): involved in, IEA; ISO; ISS PMID:11672523
- Yju2 (YJU2 splicing factor): involved in, ISS

Genes annotated directly: involved in, IEA; ISO (5):
Kdm1a Mdm2 Snai1 Snai2 Twist1

GO term: negative regulation of DNA damage response, signal transduction by p53 class mediator
Any process that stops, prevents, or reduces the frequency, rate or extent of the cascade of processes induced by the cell cycle regulator phosphoprotein p53, or an equivalent protein, in response to the detection of DNA damage.
Identifier: GO:0043518
Synonyms: down regulation of DNA damage response, signal transduction by p53 class mediator; down-regulation of DNA damage response, signal transduction by p53 class mediator; downregulation of DNA damage response, signal transduction by p53 class mediator; negative regulation of p53 induced by DNA damage response
Parent terms: is a regulation of DNA damage response, signal transduction by p53 class mediator; is a negative regulation of signal transduction by p53 class mediator
Regulates: negatively regulates DNA damage response, signal transduction by p53 class mediator
